# 1-(3-chlorophenyl)piperazine

Organism: Homo sapiens
Source: Harmonizome dataset CTD Gene-Chemical Interactions
Set type: chemical
Association: gene-chemical associations by manual literature curation
Measurement: association by literature curation

A N-arylpiperazine that is piperazine carrying a 3-chlorophenyl substituent at position 1. It is a metabolite of the antidepressant drug trazodone. (Chemical Entities of Biological Interest Ontology, CHEBI_10588)

Genes (12):
CYP2D6, FOS, GABBR2, GABRA1, GABRB2, GABRG2, HTR1A, HTR2A, HTR2C, NR1I2, PLCB1, PRL

Link: http://ctdbase.org/detail.go?type=chem&acc=C015068
